Disease: neuronal ceroid lipofuscinosis
Species: Danio rerio
Database: Alliance of Genome Resources disease annotations
Description: A group of severe neurodegenerative diseases characterized by intracellular accumulation of autofluorescent wax-like lipid materials (CEROID; LIPOFUSCIN) in neurons. There are several subtypes based on mutations of the various genes, time of disease onset, and severity of the neurological defects such as progressive DEMENTIA; SEIZURES; and visual failure.
Identifier: DOID:14503
Synonyms: Batten Mayou Disease; Ceroid Storage Disease; hereditary ceroid lipofuscinosis; Kuf's disease; Kuf's disease autosomal recessive; Kuf's Diseases
Parent terms: is a Nervous System Heredodegenerative Disorders; is a lipid storage disease
Child terms with annotated genes: neuronal ceroid lipofuscinosis 15 (1); neuronal ceroid lipofuscinosis 4 (5); neuronal ceroid lipofuscinosis 1 (2); neuronal ceroid lipofuscinosis 7 (3); neuronal ceroid lipofuscinosis 8 (1); neuronal ceroid lipofuscinosis 8 northern epilepsy variant (1); neuronal ceroid lipofuscinosis 10 (1); neuronal ceroid lipofuscinosis 2 (1); neuronal ceroid lipofuscinosis 13 (1); neuronal ceroid lipofuscinosis 5 (1); neuronal ceroid lipofuscinosis 6A (2); neuronal ceroid lipofuscinosis 6B (2); neuronal ceroid lipofuscinosis 3 (4); neuronal ceroid lipofuscinosis 11 (2)
Evidence codes: IEA electronic annotation

Associated genes (23):
- atp13a2 (ATPase cation transporting 13A2): implicated via orthology, IEA based on YPK9 (Sce)
- atp13a3 (ATPase 13A3): implicated via orthology, IEA based on YPK9 (Sce)
- cln3 (CLN3 lysosomal/endosomal transmembrane protein, battenin): implicated via orthology, IEA based on cln-3.1 (Cel), cln-3.2 (Cel), cln-3.3 (Cel)
- cln6a (CLN6 transmembrane ER protein a): implicated via orthology, IEA based on CLN6 (Hsa)
- cln6b (CLN6 transmembrane ER protein b): implicated via orthology, IEA based on CLN6 (Hsa)
- ctsd (cathepsin D): implicated via orthology, IEA based on cathD (Dme)
- dnajc5aa (DnaJ heat shock protein family (Hsp40) member C5aa): implicated via orthology, IEA based on dnj-14 (Cel)
- dnajc5ab (DnaJ heat shock protein family (Hsp40) member C5ab): implicated via orthology, IEA based on dnj-14 (Cel)
- dnajc5b (DnaJ heat shock protein family (Hsp40) member C5 beta): implicated via orthology, IEA based on dnj-14 (Cel)
- dnajc5ga (DnaJ heat shock protein family (Hsp40) member C5 gamma a): implicated via orthology, IEA based on dnj-14 (Cel)
- dnajc5gb (DnaJ heat shock protein family (Hsp40) member C5 gamma b): implicated via orthology, IEA based on dnj-14 (Cel)
- napsa (napsin A aspartic peptidase): implicated via orthology, IEA based on cathD (Dme)
- ppt1 (palmitoyl-protein thioesterase 1 (ceroid-lipofuscinosis, neuronal 1, infantile)): implicated via orthology, IEA based on ppt-1 (Cel)
- ppt2a.1 (palmitoyl-protein thioesterase 2a, tandem duplicate 1): implicated via orthology, IEA based on Ppt2 (Mmu)
- ppt2a.2 (palmitoyl-protein thioesterase 2a, tandem duplicate 2): implicated via orthology, IEA based on Ppt2 (Mmu)
- ppt2a.3 (palmitoyl-protein thioesterase 2a, tandem duplicate 3): implicated via orthology, IEA based on Ppt2 (Mmu)
- ppt2a.4 (palmitoyl-protein thioesterase 2a, tandem duplicate 4): implicated via orthology, IEA based on Ppt2 (Mmu)
- ppt2a.5 (palmitoyl-protein thioesterase 2a, tandem duplicate 5): implicated via orthology, IEA based on Ppt2 (Mmu)
- ppt2b (palmitoyl-protein thioesterase 2b): implicated via orthology, IEA based on Ppt2 (Mmu)
- sod2 (superoxide dismutase 2, mitochondrial): implicated via orthology, IEA based on SOD2 (Hsa)
- spns1 (SPNS lysolipid transporter 1, lysophospholipid): implicated via orthology, IEA based on spin (Dme)
- spns2 (SPNS lysolipid transporter 2, sphingosine-1-phosphate): implicated via orthology, IEA based on spin (Dme)
- spns3 (SPNS lysolipid transporter 3, sphingosine-1-phosphate (putative)): implicated via orthology, IEA based on spin (Dme)

Further genes annotated to more specific terms (12):
- acvr1l (activin A receptor, type 1 like)
- acvrl1 (activin A receptor like type 1)
- clcn3 (Cl-/H+ antiporter 3)
- clcn6 (Cl-/H+ antiporter 6)
- cln5 (CLN5 lysosomal BMP synthase)
- cln8 (CLN8 transmembrane ER and ERGIC protein)
- ctsf (cathepsin F)
- grna (granulin a)
- grnb (granulin b)
- mfsd8 (major facilitator superfamily domain containing 8)
- sbds (SBDS ribosome maturation factor)
- tpp1 (tripeptidyl peptidase I)
